TSPYL6 (Homo sapiens): relations recorded in curated interaction databases

TSPYL6 interacts with AHR (IntAct/BioGRID) [PMID 28514442, 33961781]; AMER1 (IntAct/BioGRID) [PMID 28514442, 33961781]; CENPB (IntAct/BioGRID) [PMID 28514442, 33961781]; COQ6 (IntAct/BioGRID) [PMID 28514442, 33961781]; DDX24 (IntAct/BioGRID) [PMID 24981860, 28514442, 33961781]; DMXL2 (IntAct/BioGRID) [PMID 28514442, 33961781]; DVL3 (IntAct/BioGRID) [PMID 32296183]; GUF1 (IntAct/BioGRID) [PMID 28514442, 33961781]; HEATR1 (IntAct/BioGRID) [PMID 28514442, 33961781]; HSPA8 (IntAct/BioGRID) [PMID 28514442, 33961781]; KANK2 (IntAct/BioGRID) [PMID 32296183]; KBTBD7 (IntAct/BioGRID) [PMID 28514442, 33961781]; KDM5B (IntAct/BioGRID) [PMID 28514442, 33961781]; KIAA0232 (IntAct/BioGRID) [PMID 28514442]; KRTAP13-2 (IntAct/BioGRID) [PMID 32296183]; KRTAP19-5 (IntAct/BioGRID) [PMID 32296183]; KRTAP19-6 (IntAct/BioGRID) [PMID 32296183]; KRTAP6-2 (IntAct/BioGRID) [PMID 32296183]; KRTAP6-3 (BioGRID) [PMID 32296183]; KRTAP8-1 (IntAct/BioGRID) [PMID 32296183]; LRRC15 (IntAct/BioGRID) [PMID 24981860]; MAD2L2 (IntAct/BioGRID) [PMID 28514442]; MADD (IntAct/BioGRID) [PMID 28514442]; MAGEA6 (IntAct/BioGRID) [PMID 32296183]; MAGED4 (BioGRID) [PMID 33961781].
TSPYL6 interacts with MAGED4B (BioGRID) [PMID 33961781]; MCM8 (IntAct/BioGRID) [PMID 28514442, 33961781]; MDFI (IntAct/BioGRID) [PMID 32296183]; MDM2 (IntAct/BioGRID) [PMID 28514442, 33961781]; MKS1 (IntAct/BioGRID) [PMID 28514442]; MTPAP (IntAct/BioGRID) [PMID 28514442]; MYL12B (IntAct/BioGRID) [PMID 24981860]; MYL6 (IntAct/BioGRID) [PMID 24981860]; NME4 (IntAct/BioGRID) [PMID 28514442, 33961781]; NSMCE4A (IntAct/BioGRID) [PMID 28514442, 33961781]; OTUD4 (IntAct/BioGRID) [PMID 28514442]; PDPR (IntAct/BioGRID) [PMID 28514442, 33961781]; PEX1 (BioGRID) [PMID 33961781]; PJA1 (BioGRID) [PMID 33961781]; PKN3 (IntAct/BioGRID) [PMID 28514442, 33961781]; POLG (IntAct/BioGRID) [PMID 28514442, 33961781]; PSME3 (IntAct/BioGRID) [PMID 24981860, 28514442, 33961781]; RBPMS (IntAct/BioGRID) [PMID 32296183]; RNF123 (BioGRID) [PMID 29676528]; RNF126 (IntAct/BioGRID) [PMID 28514442, 33961781]; RRBP1 (IntAct/BioGRID) [PMID 28514442]; SMC6 (IntAct/BioGRID) [PMID 28514442, 33961781]; STARD3 (IntAct/BioGRID) [PMID 28514442, 33961781]; TRAF7 (IntAct/BioGRID) [PMID 28514442, 33961781]; TSPYL2 (IntAct/BioGRID) [PMID 24981860, 28514442, 33961781].
TSPYL6 interacts with TTC28 (IntAct/BioGRID) [PMID 28514442, 33961781]; TUBA1A (IntAct/BioGRID) [PMID 28514442]; TUBA1B (BioGRID) [PMID 33961781]; TUBA1C (BioGRID) [PMID 33961781]; TUBB1 (IntAct/BioGRID) [PMID 28514442, 33961781]; TUBB3 (IntAct/BioGRID) [PMID 28514442, 33961781]; TUBB4A (IntAct/BioGRID) [PMID 28514442]; TUBB8 (IntAct/BioGRID) [PMID 28514442, 33961781]; USP12 (IntAct/BioGRID) [PMID 28514442, 33961781]; USP34 (IntAct/BioGRID) [PMID 28514442]; USP46 (IntAct/BioGRID) [PMID 28514442, 33961781]; VIRMA (IntAct/BioGRID) [PMID 28514442, 33961781]; WDR20 (IntAct/BioGRID) [PMID 28514442, 33961781]; WDR48 (IntAct/BioGRID) [PMID 28514442, 33961781]; WDR59 (IntAct/BioGRID) [PMID 28514442, 33961781]; ZMYM2 (IntAct/BioGRID) [PMID 28514442, 33961781]; ZMYM3 (IntAct/BioGRID) [PMID 28514442, 33961781]; ZSWIM8 (BioGRID) [PMID 33961781].